Gene list: perivascular tumor
Species: Homo sapiens
Database: Harmonizome dataset DISEASES Text-mining Gene-Disease Association Evidence Scores
Set type: disease
Association: gene-disease associations from automated text-mining of biomedical literature
Measurement: association by text-mining

Genes (96):
- MLANA (melan-A)
- TFE3 (transcription factor binding to IGHM enhancer 3)
- CALD1 (caldesmon 1)
- CD34 (CD34 molecule)
- MITF (melanocyte inducing transcription factor)
- TSC2 (TSC complex subunit 2)
- MTOR (mechanistic target of rapamycin kinase)
- F8 (coagulation factor VIII)
- RHEB (Ras homolog, mTORC1 binding)
- SYP (synaptophysin)
- CTSK (cathepsin K)
- ENO2 (enolase 2)
- S100A5 (S100 calcium binding protein A5)
- SMTN (smoothelin)
- S100A3 (S100 calcium binding protein A3)
- PSME1 (proteasome activator subunit 1)
- PLA2G12A (phospholipase A2 group XIIA)
- TYR (tyrosinase)
- ENPEP (glutamyl aminopeptidase)
- RPS6KB1 (ribosomal protein S6 kinase B1)
- EWSR1 (EWS RNA binding protein 1)
- CD68 (CD68 molecule)
- RREB1 (ras responsive element binding protein 1)
- AQP9 (aquaporin 9)
- RPS6KB2 (ribosomal protein S6 kinase B2)
- ANPEP (alanyl aminopeptidase, membrane)
- TAC1 (tachykinin precursor 1)
- HBA1 (hemoglobin subunit alpha 1)
- DES (desmin)
- PTPRJ (protein tyrosine phosphatase receptor type J)
- PMEL (premelanosome protein)
- HBA2 (hemoglobin subunit alpha 2)
- TP53 (tumor protein p53)
- S100A1 (S100 calcium binding protein A1)
- PAX8 (paired box 8)
- SDHB (succinate dehydrogenase complex iron sulfur subunit B)
- KRT15 (keratin 15)
- S100A2 (S100 calcium binding protein A2)
- PDGFC (platelet derived growth factor C)
- PRCC (proline rich mitotic checkpoint control factor)
- PGR (progesterone receptor)
- PGLS (6-phosphogluconolactonase)
- APOD (apolipoprotein D)
- CHGA (chromogranin A)
- S100B (S100 calcium binding protein B)
- NCAM1 (neural cell adhesion molecule 1)
- CLTC (clathrin heavy chain)
- SOX10 (SRY-box transcription factor 10)
- GFAP (glial fibrillary acidic protein)
- PAX2 (paired box 2)
- CASK (calcium/calmodulin dependent serine protein kinase)
- CCND1 (cyclin D1)
- CALB2 (calbindin 2)
- RTN4R (reticulon 4 receptor)
- ANO1 (anoctamin 1)
- WIPF2 (WAS/WASL interacting protein family member 2)
- NF1 (neurofibromin 1)
- S100A6 (S100 calcium binding protein A6)
- CLEC3A (C-type lectin domain family 3 member A)
- SMUG1 (single-strand-selective monofunctional uracil-DNA glycosylase 1)
- CLEC2B (C-type lectin domain family 2 member B)
- PNMT (phenylethanolamine N-methyltransferase)
- NEFH (neurofilament heavy chain)
- CLEC10A (C-type lectin domain containing 10A)
- NONO (non-POU domain containing octamer binding)
- TYRP1 (tyrosinase related protein 1)
- S100P (S100 calcium binding protein P)
- CLDN5 (claudin 5)
- TSC1 (TSC complex subunit 1)
- AMD1 (adenosylmethionine decarboxylase 1)
- MUC6 (mucin 6, oligomeric mucus/gel-forming (gene/pseudogene))
- KRT14 (keratin 14)
- MB (myoglobin)
- B3GAT1 (beta-1,3-glucuronyltransferase 1)
- SDHD (succinate dehydrogenase complex subunit D)
- MYH11 (myosin heavy chain 11)
- CDKN1C (cyclin dependent kinase inhibitor 1C)
- VIM (vimentin)
- MAG (myelin associated glycoprotein)
- KRT8 (keratin 8)
- MUC2 (mucin 2, oligomeric mucus/gel-forming)
- KRT5 (keratin 5)
- MUC5B (mucin 5B, oligomeric mucus/gel-forming)
- KRT20 (keratin 20)
- BCL2 (BCL2 apoptosis regulator)
- MUC1 (mucin 1, cell surface associated)
- KRT7 (keratin 7)
- SMARCB1 (SWI/SNF related BAF chromatin remodeling complex subunit B1)
- ASPSCR1 (ASPSCR1 tether for SLC2A4, UBX domain containing)
- AMACR (alpha-methylacyl-CoA racemase)
- DNTT (DNA nucleotidylexotransferase)
- HNF1B (HNF1 homeobox B)
- GPC3 (glypican 3)
- KITLG (KIT ligand)
- MYOG (myogenin)
- KIT (KIT proto-oncogene, receptor tyrosine kinase)
